ubiquitin-like protein binding
Canis lupus familiaris, Gene Ontology annotations

Binding to a small conjugating protein such as ubiquitin or a ubiquitin-like protein.

Identifier: GO:0032182
Synonyms: small conjugating protein binding
Parent terms: is a protein binding
Child terms with annotated genes: SUMO binding (10); ubiquitin binding (77)
Aspect: molecular function
Evidence codes: IEA electronic annotation

Genes annotated directly: enables, IEA (6):
- DCUN1D4 (defective in cullin neddylation 1 domain containing 4)
- A0A8I3P8I3
- DCUN1D5 (defective in cullin neddylation 1 domain containing 5)
- DCUN1D2 (defective in cullin neddylation 1 domain containing 2)
- DCUN1D3 (defective in cullin neddylation 1 domain containing 3)
- DCUN1D1 (defective in cullin neddylation 1 domain containing 1)

Further genes annotated to more specific terms (87):
- UBAP1 (ubiquitin associated protein 1)
- UBXN2B (UBX domain protein 2B)
- ASCC2 (activating signal cointegrator 1 complex subunit 2)
- RAD23A (RAD23 homolog A, nucleotide excision repair protein)
- RAD23B (RAD23 homolog B, nucleotide excision repair protein)
- A0A8I3S7E8
- A0A8I3S1W0
- USP16 (ubiquitin specific peptidase 16)
- N4BP1 (NEDD4 binding protein 1)
- REV1 (REV1 DNA directed polymerase)
- RNF4 (ring finger protein 4)
- USP13 (ubiquitin specific peptidase 13)
- FAF1 (Fas associated factor 1)
- HDAC6 (histone deacetylase 6)
- TOM1L2 (target of myb1 like 2 membrane trafficking protein)
- RNF111 (ring finger protein 111)
- VPS36 (vacuolar protein sorting 36 homolog)
- HGS (hepatocyte growth factor-regulated tyrosine kinase substrate)
- AUP1 (AUP1 lipid droplet regulating VLDL assembly factor)
- UEVLD (UEV and lactate/malate dehyrogenase domains)
- KLF1 (KLF transcription factor 1)
- WDR48 (WD repeat domain 48)
- TOLLIP (toll interacting protein)
- USP5 (ubiquitin specific peptidase 5)
- GGA3 (golgi associated, gamma adaptin ear containing, ARF binding protein 3)
- VPS28 (VPS28 subunit of ESCRT-I)
- TSG101 (tumor susceptibility 101)
- NPLOC4 (NPL4 homolog, ubiquitin recognition factor)
- ADRM1 (ADRM1 26S proteasome ubiquitin receptor)
- TOM1L1 (target of myb1 like 1 membrane trafficking protein)
- FAF2 (Fas associated factor family member 2)
- TDG (thymine DNA glycosylase)
- SMARCAD1 (SWI/SNF-related, matrix-associated actin-dependent regulator of chromatin, subfamily a, containing DEAD/H box 1)
- TAB2 (TGF-beta activated kinase 1 (MAP3K7) binding protein 2)
- TP53INP2 (tumor protein p53 inducible nuclear protein 2)
- IKBKG (inhibitor of nuclear factor kappa B kinase regulatory subunit gamma)
- UBAP1L (ubiquitin associated protein 1 like)
- JARID2 (jumonji and AT-rich interaction domain containing 2)
- NBR1 (NBR1 autophagy cargo receptor)
- TAB3 (TGF-beta activated kinase 1 (MAP3K7) binding protein 3)
- FBXW7 (F-box and WD repeat domain containing 7)
- DHX16 (DEAH-box helicase 16)
- MDM2 (MDM2 proto-oncogene)
- NEDD4 (NEDD4 E3 ubiquitin protein ligase)
- GGA2 (golgi associated, gamma adaptin ear containing, ARF binding protein 2)
- RNF31 (ring finger protein 31)
- PLAA (phospholipase A2 activating protein)
- NOD2 (nucleotide binding oligomerization domain containing 2)
- UBXN11 (UBX domain protein 11)
- NSFL1C (NSFL1 cofactor)
- RNF168 (ring finger protein 168)
- RBCK1 (RANBP2-type and C3HC4-type zinc finger containing 1)
- AMFR (autocrine motility factor receptor)
- ILRUN (inflammation and lipid regulator with UBA-like and NBR1-like domains)
- STAM (signal transducing adaptor molecule)
- UBA2 (ubiquitin like modifier activating enzyme 2)
- USPL1 (ubiquitin specific peptidase like 1)
- CUEDC2 (CUE domain containing 2)
- TRIM32 (tripartite motif containing 32)
- DNAAF10 (dynein axonemal assembly factor 10)
- SIMC1 (SUMO interacting motifs containing 1)
- UBXN10 (UBX domain protein 10)
- LOC119877539 (ubiquitin-conjugating enzyme E2 N)
- SHARPIN (SHANK associated RH domain interactor)
- OTUB1 (OTU deubiquitinase, ubiquitin aldehyde binding 1)
- CUEDC1 (CUE domain containing 1)
- MARCHF7 (membrane associated ring-CH-type finger 7)
- UBR5 (ubiquitin protein ligase E3 component n-recognin 5)
- CBX4 (chromobox 4)
- SPRTN (SprT-like N-terminal domain)
- TOM1 (target of myb1 membrane trafficking protein)
- ZFAND2B (zinc finger AN1-type containing 2B)
- OTUB2 (OTU deubiquitinase, ubiquitin aldehyde binding 2)
- NOD1 (nucleotide binding oligomerization domain containing 1)
- UBXN8 (UBX domain protein 8)
- LOC119865231 (UBX domain-containing protein 2A)
- FAAP20 (FA core complex associated protein 20)
- HABP4 (hyaluronan binding protein 4)
- SOBP (sine oculis binding protein homolog)
- PRKN (parkin RBR E3 ubiquitin protein ligase)
- NUP62 (nucleoporin 62)
- FBXO7 (F-box protein 7)
- USP25 (ubiquitin specific peptidase 25)
- STAM2 (signal transducing adaptor molecule 2)
- GGA1 (golgi associated, gamma adaptin ear containing, ARF binding protein 1)
- BIRC2 (baculoviral IAP repeat containing 2)
- LOC102154185 (ubiquitin-associated protein 1-like)
